Organism: Homo sapiens
Source: Enrichr library GO Biological Process 2026
Set type: genes annotated to a Gene Ontology biological process
Resource: http://www.geneontology.org/

Genes (9):
WNT7A, BFSP1, WNT7B, EPHA2, PROX1, EFNA5, ABI2, ATF4, WNT5B

Gene set: Lens Fiber Cell Development (GO:0070307)
